Organism: Bos taurus
Source: Gene Ontology annotations
Aspect: molecular function
Evidence codes: IEA electronic annotation

Genes annotated directly (2):
- GPT (glutamic--pyruvic transaminase): enables, IEA
- GPT2 (glutamic--pyruvic transaminase 2): enables, IEA

GO term: L-alanine:2-oxoglutarate transaminase activity
Catalysis of the reaction: L-alanine + 2-oxoglutarate = pyruvate + L-glutamate.
Identifier: GO:0004021
Synonyms: L-alanine:2-oxoglutarate aminotransferase activity
Parent terms: is a L-alanine:oxo-acid transaminase activity
